# hrh4

Organism: Homo sapiens
Source: Harmonizome dataset GeneRIF Biological Term Annotations
Set type: biological term
Association: gene-biological term associations from literature-supported statements describing functions of genes
Measurement: association by literature curation

histamine receptor H4. Histamine is a ubiquitous messenger molecule released from mast cells, enterochromaffin-like cells, and neurons. Its various actions are mediated by a family of histamine receptors, which are a subset of the G-protein coupled receptor superfamily. This gene encodes a histamine receptor that is predominantly expressed in haematopoietic cells. The protein is thought to play a role in inflammation and allergy reponses. Multiple transcript variants encoding different isoforms have been found for this gene. [provided by RefSeq, May 2009] (NCBI Entrez Gene Database, 59340)

Genes (3):
- HRH1 (histamine receptor H1)
- HRH2 (histamine receptor H2)
- HRH4 (histamine receptor H4)
